Organism: Sus scrofa
Source: Gene Ontology annotations
Aspect: biological process
Evidence codes: IBA biological aspect of ancestor; IEA electronic annotation

Genes annotated directly (8):
- C5AR2 (complement C5a receptor 2): involved in, IBA
- C3 (complement C3): involved in, IEA
- CMKLR1 (chemerin chemokine-like receptor 1): involved in, IBA
- C3AR1 (complement C3a receptor 1): involved in, IEA
- C5AR1 (complement C5a receptor 1): involved in, IBA; IEA
- GPLD1 (glycosylphosphatidylinositol specific phospholipase D1): involved in, IEA
- RGCC (regulator of cell cycle): involved in, IBA; IEA
- PTGDR2 (prostaglandin D2 receptor 2): involved in, IBA

GO term: complement receptor mediated signaling pathway
The series of molecular signals generated as a consequence of a component of the complement pathway binding to a complement receptor. Such components include both whole complement proteins and fragments of complement proteins generated through the activity of the complement pathway.
Identifier: GO:0002430
Synonyms: complement receptor mediated signalling pathway
Parent terms: is a immune response-activating cell surface receptor signaling pathway
Child terms with annotated genes: complement component C5a signaling pathway (2)
